Organism: Homo sapiens
Source: DGIdb

Targets (5):
- CHRM1 (cholinergic receptor muscarinic 1): agonist; GuideToPharmacology
- CHRM2 (cholinergic receptor muscarinic 2): agonist; GuideToPharmacology
- CHRM3 (cholinergic receptor muscarinic 3): agonist; GuideToPharmacology
- CHRM4 (cholinergic receptor muscarinic 4): agonist; GuideToPharmacology
- CHRM5 (cholinergic receptor muscarinic 5): agonist; GuideToPharmacology

Compound: [3H]ACETYLCHOLINE
